Organism: Sus scrofa
Source: Gene Ontology annotations
Aspect: biological process
Evidence codes: IEA electronic annotation

Genes annotated directly: involved in, IEA (5):
AFAP1L2, CD47, IL17F, MAPKAPK2, TREM2

Further genes annotated to more specific terms (79):
- TLR8 (toll like receptor 8)
- INAVA (innate immunity activator)
- NLRP12 (NLR family pyrin domain containing 12)
- PYCARD (PYD and CARD domain containing)
- TGFB1 (transforming growth factor beta 1)
- MAPK13 (mitogen-activated protein kinase 13)
- NMB (neuromedin B)
- IL17D (interleukin 17D)
- CLEC7A (C-type lectin domain containing 7A)
- GAS6 (growth arrest specific 6)
- SYK (spleen associated tyrosine kinase)
- IFNG (interferon gamma)
- IL6 (interleukin 6)
- AGER (advanced glycosylation end-product specific receptor)
- RIPK2 (receptor interacting serine/threonine kinase 2)
- IL27RA (interleukin 27 receptor subunit alpha)
- NR1H4 (nuclear receptor subfamily 1 group H member 4)
- HSPD1 (heat shock protein family D (Hsp60) member 1)
- BPI (bactericidal permeability increasing protein)
- TNFAIP3 (TNF alpha induced protein 3)
- LEP (leptin)
- SPHK2 (sphingosine kinase 2)
- POU2F2 (POU class 2 homeobox 2)
- SCIMP (SLP adaptor and CSK interacting membrane protein)
- PTPN6 (protein tyrosine phosphatase non-receptor type 6)
- TIRAP (TIR domain containing adaptor protein)
- ARRB2 (arrestin beta 2)
- IL1RAP (interleukin 1 receptor accessory protein)
- RAB7B (RAB7B, member RAS oncogene family)
- TLR1 (toll like receptor 1)
- DHX35 (DEAH-box helicase 35)
- TNF (tumor necrosis factor)
- MAVS (mitochondrial antiviral signaling protein)
- C5AR2 (complement C5a receptor 2)
- C1QTNF4 (C1q and TNF related 4)
- NMBR (neuromedin B receptor)
- TYROBP (transmembrane immune signaling adaptor TYROBP)
- TLR3 (toll like receptor 3)
- MYD88 (MYD88 innate immune signal transduction adaptor)
- IL17RA (interleukin 17 receptor A)
- ARHGEF2 (Rho/Rac guanine nucleotide exchange factor 2)
- CYBA (cytochrome b-245 alpha chain)
- SETD4 (SET domain containing 4)
- TLR7 (toll like receptor 7)
- F2R (coagulation factor II thrombin receptor)
- TLR2 (toll like receptor 2)
- AKIRIN2 (akirin 2)
- DHX9 (DExH-box helicase 9)
- NOS2 (nitric oxide synthase 2)
- HAVCR2 (hepatitis A virus cellular receptor 2)
- POU2AF1 (POU class 2 homeobox associating factor 1)
- GHRL (ghrelin and obestatin prepropeptide)
- APP (amyloid beta precursor protein)
- GHSR (growth hormone secretagogue receptor)
- NLRC3 (NLR family CARD domain containing 3)
- IL10 (interleukin 10)
- CD24
- LAPTM5 (lysosomal protein transmembrane 5)
- WNT5A (Wnt family member 5A)
- TWIST1 (twist family bHLH transcription factor 1)
- LBP (lipopolysaccharide binding protein)
- EREG (epiregulin)
- ELF4 (E74 like ETS transcription factor 4)
- CD74 (CD74 molecule)
- GBA1 (glucosylceramidase beta 1)
- HYAL2 (hyaluronidase 2)
- ISL1 (ISL LIM homeobox 1)
- SLAMF1 (signaling lymphocytic activation molecule family member 1)
- F2RL1 (F2R like trypsin receptor 1)
- SELENOK (selenoprotein K)
- RIGI (RNA sensor RIG-I)
- ARRB1 (arrestin beta 1)
- FOXJ1 (forkhead box J1)
- TLR4 (toll like receptor 4)
- IFIH1 (interferon induced with helicase C domain 1)
- TLR9 (toll like receptor 9)
- PLCG2 (phospholipase C gamma 2)
- TICAM2 (TIR domain containing adaptor molecule 2)
- PTPN22 (protein tyrosine phosphatase non-receptor type 22)

GO term: regulation of interleukin-6 production
Any process that modulates the frequency, rate, or extent of interleukin-6 production.
Identifier: GO:0032675
Synonyms: regulation of IL-6 production
Parent terms: is a regulation of cytokine production
Regulates: regulates interleukin-6 production
Child terms with annotated genes: negative regulation of interleukin-6 production (25); positive regulation of interleukin-6 production (57)
